# rhombomere morphogenesis (GO:0021593)

Organism: Mus musculus
Source: miEAA, GO Annotations indirect mature

microRNAs (4):
mmu-miR-291a-3p, mmu-miR-294-5p, mmu-miR-295-5p, mmu-miR-7a-5p
